Organism: Homo sapiens
Source: Enrichr library Rare Diseases AutoRIF Gene Lists
Set type: genes associated with a disease
Resource: https://amp.pharm.mssm.edu/geneshot/

Genes (102):
POMC, BRCA2, NLRP1, CD68, OCA2, PDCD1, MLPH, ACE, RAB27A, NRAS, ANG, AFP, BCR, SLC29A3, CASP3, SPRED1, PTGS2, HPS5, ERCC1, RPE, MLANA, NF1, CPD, XPA, REN,
DDB2, GPR143, SRI, TNF, KRAS, C3, SOX10, ERCC2, TYRP1, BRAF, PMEL, PALM, GAN, PRKAR1A, TERT, CDKN2A, HPS1, HPS6, SLC45A2, MITF, POLH, ABO, AP3B1, ADARB1, TP53,
KRT5, FGFR3, CTLA4, IL17C, POLE, CYP19A1, SLC24A5, RHO, TYR, MTOR, LPP, CD4, KIT, HPS4, TLE5, MUTYH, PAM, EDNRB, PTPN11, IKBKG, NFE2L2, STK11, PTPN22, HLA-DRB1, MYO5A,
BRCA1, FES, PAX3, FAP, GNAS, CD34, FGFR2, APC, TPO, MSH2, RAF1, XPC, HLA-A, CXCL10, CXCR3, HP, ERG, PTEN, HEBP1, CXCL9, MC1R, ITCH, IKBKB, DCT, TG,
IL10, FOXP3

Gene set: Hypomelanosis of Ito
